Gene list: Vasculitis
Species: Homo sapiens
Database: Harmonizome dataset DisGeNET Gene-Disease Associations
Description: A vascular disease that is characterized by inflammation of the blood vessels. (Human Disease Ontology, DOID_865)
Link: https://www.disgenet.org/browser/0/1/0/C0042384
Set type: disease
Association: gene-disease associations curated from genetic association studies
Measurement: genetic association by data aggregation from genome-wide association and other genetic association studies

Genes (282):
NFKBIL1 FCGR2B FCGR3A RPS3A CD226 PNN CD163 RXRB LPAR1 VCAM1 ZEB2 SERPINA3 CYCS DEFB4A F5 CXCR3 GEMIN2 TPMT LEPR TGFB1 CAV1 FAS CD19 IL17A CYP2C19
TNFRSF13B STAT4 FLNB SLC26A5 CD274 NHERF2 FASLG RPL9 EXT1 HLA-DQA1 BPI MYD88 CAST TNFRSF1A ITGB2 STS AIMP2 CD28 RPL31 HLA-B CD1D CFI DEFB104A IL1B CCL2
MUC13 HMGB1 TREM1 IL1A HLA-DPA1 EGF ATN1 RASGRP1 IL12B WDR11 CTLA4 C1QBP PALD1 PRTN3 MLX CSF2 CP TNFRSF1B IL17RA MOCOS MAPK8 ADIPOR1 ACR P4HA2 CCL5
SMN2 FCGR3B CD22 FCN1 CRP P4HB RPL17 SPATA2 SCN9A CLEC7A PRKCD ALB STING1 TLR2 PDCD1 SNCA CYP2C9 SH2D1A WAS SERPINA1 LAMC2 TNFSF12 CMAS PRKCB CIITA
MPO S100A9 CRK SCN10A F8 TYK2 PADI4 FGF23 ICAM1 ISG20 CXCL10 PTPN22 ABCC11 ANPEP IL21 ADIPOR2 NOS3 UBAC2 TLR5 WIPF1 IL1RN RTEL1 ELANE NXF1 AKR1B1
C1QTNF1 ANGPT2 MICA HLA-DRB4 CX3CR1 RPL17-C18orf32 PTX3 VPS13A GRAP2 KLRC4 CD83 SLC22A4 ICOS CD81 BCL2 MMP2 PMP22 MAPK1 HLA-DRB1 HLA-DQB1 KRT20 MBL2 HAMP CCR1 IL18
KIR2DS2 SERPING1 CAPS C5AR1 LOC102724971 NLRP3 NGF FN1 CALR SCAF11 CD40LG GAS6 IL10 C5 CSK LOC102723407 POLDIP2 FBLIM1 S100A8 YWHAZ TNFRSF13C SCN11A CR2 IRF5 SH3BP2
TNC S100A12 NFKB1 LAMP2 IL12A VWF VEGFA NFKB2 SMUG1 BTG3 MS4A1 GYPA C4A PYCARD SAMHD1 ETS1 ELK3 NOS2 IL26 MVK EPHB1 CBL IL23A DEFB104B TNF
PALLD TLR4 IL2RA PODXL PLG LEP SYK SEMA6A FCGR2A LSAMP CSF3 AHR SLC6A2 SCP2 AGT GCA IL2 TLR9 IFNG ENO1 ACE ISG15 LAMP3 TSLP NOTCH4
RBM45 PLAT PAEP NT5E CFH ERAP1 ABCC8 TUBA1C USO1 HSP90AA1 PLB1 SMN1 CLEC6A RASGRP3 CD79A RNF19A SLC15A4 TNIP1 IFIH1 PLA2G1B PXDN MEFV HLA-DPB1 CXCL1 GOPC
CD1E TLR7 CASP10 IL5 TADA2A MMP9 IL6 CCL26 ADA CD40 CXCL13 IFIT3 TIMP4 CD244 CCR5 IL33 IKZF1 CD177 AHSA1 APOA2 CCL3L1 MAPK14 LMX1B BLK DEFB4B
POMC ADA2 SEC14L2 HLA-C CCR2 ARPC1B IL23R
